Gene list: PMC11125340__F7
Species: Homo sapiens
Database: Harmonizome dataset PFOCR Pathway Figure Associations 2024
Description: Platelet-Derived Growth Factor Receptor Beta and JAK2/STAT3 Pathway (Pathway Figure Optical Character Recognition, )
Study: PMC11125340
Link: https://pfocr.wikipathways.org/figures/PMC11125340__F7.html
Set type: pathway
Association: protein-pathway associations extracted from figures in published literature
Measurement: association by literature curation

Genes (11):
CCNE1, CCNB1, PDGFRB, RHO, CCND1, STAT3, RUNX1, GATA1, CDK1, JAK2, CDK2
